# NSL complex

Organism: Macaca mulatta
Source: Gene Ontology annotations
Aspect: cellular component
Evidence codes: IBA biological aspect of ancestor; IEA electronic annotation

A histone acetyltransferase complex that catalyzes the acetylation of a histone H4 lysine residues at several positions. In human, it contains the catalytic subunit MOF, NSL1/KIAA1267, NSL2/KANSL2, NSL3/KANSL3, MCRS1, PHF20, OGT1, WDR5 and HCF1.

Genes annotated directly (5):
- HCFC1 (host cell factor C1): part of, IEA
- KANSL1L (KAT8 regulatory NSL complex subunit 1 like): part of, IBA
- KANSL3 (KAT8 regulatory NSL complex subunit 3): part of, IEA; IBA
- OGT (O-linked N-acetylglucosamine (GlcNAc) transferase): part of, IEA
- PHF20L1 (PHD finger protein 20 like 1): part of, IBA

Genes annotated directly: part of, IBA; IEA (6):
KANSL1, KANSL2, KAT8, MCRS1, PHF20, WDR5

Identifier: GO:0044545
Synonyms: non-specific lethal complex
Parent terms: is a H4 histone acetyltransferase complex
